Gene set: limb morphogenesis
Species: Homo sapiens
Database: Harmonizome dataset GO Biological Process Annotations 2023
Description: The process in which the anatomical structures of a limb are generated and organized. A limb is a paired appendage of a tetrapod used for locomotion or grasping. (Gene Ontology, GO_0035108)
Link: http://amigo.geneontology.org/amigo/term/GO_0035108
Set type: biological process
Association: gene-biological process associations from curated gene annotations
Measurement: association by literature curation

Genes (21):
CIBAR1 CYP26B1 FBXW4 FGF8 GLI3 HOXA11 IQCE MBNL1 MEGF8 MYH3 NIPBL PCSK5 PTCH1 SHH SKI TBX3 TBX4 TBX5 TFAP2B TGFB2 ZNF141
